mitochondria-associated endoplasmic reticulum membrane contact site
Gallus gallus, Gene Ontology annotations

A zone of apposition between endoplasmic-reticulum and mitochondrial membranes, structured by bridging complexes. These contact sites are thought to facilitate inter-organelle calcium and phospholipid exchange.

Identifier: GO:0044233
Synonyms: endoplasmic reticulum-mitochondrion membrane contact site; ER-mitochondrion membrane contact site; mitochondria-associated ER membrane; mitochondria-associated membrane; mitochondria-endoplasmic reticulum (ER) contact
Parent terms: is a organelle membrane contact site
Aspect: cellular component
Evidence codes: IBA biological aspect of ancestor; IEA electronic annotation; ISS sequence or structural similarity

Genes annotated directly (5):
- ATAD3B (ATPase family, AAA domain containing 3B): is active in, IEA
- PDZD8 (PDZ domain containing 8): is active in, IBA | located in, IEA
- TMEM41B (transmembrane protein 41B): located in, ISS
- EIF2AK3 (eukaryotic translation initiation factor 2 alpha kinase 3): is active in, IEA
- PSEN2 (presenilin 2): located in, ISS

Genes annotated directly: located in, IEA (13):
- STX17 (syntaxin 17)
- SERAC1 (serine active site containing 1)
- RAB38 (RAB38, member RAS oncogene family)
- TOMM20 (translocase of outer mitochondrial membrane 20)
- ZFYVE1 (zinc finger FYVE-type containing 1)
- CANX (calnexin)
- AHCYL1 (adenosylhomocysteinase like 1)
- VPS13A (vacuolar protein sorting 13 homolog A)
- PSEN1 (presenilin 1)
- ATG14 (autophagy related 14)
- ACSL4 (acyl-CoA synthetase long chain family member 4)
- RAB32 (RAB32, member RAS oncogene family)
- CLCC1 (chloride channel CLIC like 1)
